# retinoic acid binding

Organism: Danio rerio
Source: Gene Ontology annotations
Aspect: molecular function
Evidence codes: IBA biological aspect of ancestor

Binding to retinoic acid, 3,7-dimethyl-9-(2,6,-trimethyl-1-cyclohexen-1-yl)-2,4,6,8-nonatetraenoic acid.

Genes annotated directly (1):
- cyp27c1 (cytochrome P450 family 27 subfamily C member 1): enables, IBA

Identifier: GO:0001972
Parent terms: is a retinoid binding; is a monocarboxylic acid binding
